# Gins complex (GINS)

Organism: Drosophila melanogaster
Source: FlyBase gene groups

Members (4):
Sld5, Psf2, Psf3, Psf1

Identifier: FBgg0001613
